Invasive Bladder Transitional Cell Carcinoma
Homo sapiens, miEAA, HMDD precursor

microRNAs (1):
hsa-mir-497
